Organism: Xenopus tropicalis
Source: Gene Ontology annotations
Aspect: cellular component
Evidence codes: IBA biological aspect of ancestor

Genes annotated directly (1):
- clpp (caseinolytic mitochondrial matrix peptidase proteolytic subunit): part of, IBA

GO term: endopeptidase Clp complex
A protein complex comprised of members of the ClpX, ClpC, ClpD, ClpP or ClpR protein families. ClpPs are the proteolytic subunit of active complexes, and ClpA and ClpX form the regulatory subunits. Enzymatically active and inactive complexes can form.
Identifier: GO:0009368
Parent terms: is a catalytic complex
